roscovitine
Homo sapiens, DSigDB

Evidence: Therapeutic Target Database

Inhibitor (4):
- CDK1 (cyclin dependent kinase 1)
- CDK2 (cyclin dependent kinase 2)
- CDK5 (cyclin dependent kinase 5)
- CDK7 (cyclin dependent kinase 7)

Multitarget (3):
- CDK1 (cyclin dependent kinase 1)
- CDK2 (cyclin dependent kinase 2)
- CDK7 (cyclin dependent kinase 7)

Drug s (3):
- CDK1 (cyclin dependent kinase 1)
- CDK2 (cyclin dependent kinase 2)
- CDK7 (cyclin dependent kinase 7)
